Organism: Homo sapiens
Source: Enrichr library Rummagene signatures
Set type: gene sets mined from supplementary tables of open-access papers
Resource: https://rummagene.com/

Labelled down (201):
ABHD15, ACTN4, ACVR2A, ADAM8, ADGRG5, ANKRD28, AP4M1, ARRB1, AUTS2, BCR, BHLHE40, CADM1, CALCOCO2, CALHM2, CAMKK1, CANX, CARD19, CCDC141, CCDC88A, CCR10, CCR2, CCR5, CCR8, CD101, CD200R1,
CD200R1L, CD79A, CD8A, CDC42EP3, CDK6, CDKN1A, CLU, CREB3L2, CSGALNACT1, CSGALNACT2, CTNNA1, CX3CR1, CYB561, CYSLTR1, DCP1B, DNAJC18, DPP4, DUSP10, EDARADD, EHD4, ERI1, ERN1, FAM193B, FARP2, FECH,
FHIT, FNDC3B, FOSL2, FOXN3, FRY, FUT7, GAB3, GABARAPL1, GABARAPL3, GALNT3, GALNT6, GDPD5, GLIPR2, GLUL, GNPAT, GPR132, GPR146, GPR55, GPR65, GPR68, HERPUD1, HLA-DRB1, HLA-DRB3, HLA-DRB4, HLA-DRB5,
HOPX, HPGD, HS3ST3B1, HSP90B1, HSP90B2P, HVCN1, ID2, IKZF2, IL17RB, IL4R, ITGAM, ITPRIPL1, JAKMIP1, JAML, KLF10, KLF8, LAG3, LAT2, LGALS1, LMNA, LMO4, LOXL1, LRRN3, LYPLA1, MB21D2,
MEOX1, MLKL, MSC, MVB12B, MYO16, MYO1G, MZT2A, MZT2B, NCAPH, NDFIP2, NEFL, NEK6, NFYB, NHSL2, NIBAN1, NT5E, NUS1, OSM, P4HB, PCNX1, PDE4A, PERP, PI16, PLEKHG3, PLLP,
PPP4R1, PPTC7, PRDM1, PRF1, PRKAB2, PRNP, PRPF6, PRR5L, PSTPIP2, PTGDR2, PTGER2, PTPN7, PTTG1IP, RAB5A, RAB6A, RAB6C, RAB6D, RBMS1, RGS1, RIN3, RTKN2, RUNX3, RXRA, SAMD3, SAMSN1,
SATB1, SDC4, SEC61A1, SEPTIN11, SESN2, SFMBT1, SGSM3, SH3BP2, SLC14A1, SLC25A24, SLF1, SNED1, SNX10, SORL1, SSH3, STAT4, STX1A, STX3, SUOX, SURF4, SUSD4, SYNJ2, SYTL2, SYTL3, TFRC,
TGFBR3, TLR5, TMEM273, TNFAIP3, TNFSF10, TOB1, TP53I11, TPD52, TPPP, TRIM3, TSPAN2, TSPAN32, TTC16, TTN, TXNIP, UGP2, UTP15, VCL, YWHAQ, ZBED4, ZBTB16, ZBTB32, ZDHHC11, ZDHHC11B, ZFP36,
ZNF365

Gene list: PMC7966680-mmc2.xlsx-Tfh Signature-Down
Study: PMC7966680
